RNA polymerase II-specific DNA-binding transcription factor binding
Bos taurus, Gene Ontology annotations

Binding to a sequence-specific DNA binding RNA polymerase II transcription factor, any of the factors that interact selectively and non-covalently with a specific DNA sequence in order to modulate transcription.

Identifier: GO:0061629
Synonyms: RNA polymerase II sequence-specific DNA binding transcription factor binding; RNA polymerase II sequence-specific DNA-binding transcription factor binding
Parent terms: is a DNA-binding transcription factor binding
Child terms with annotated genes: nuclear receptor binding (82); aryl hydrocarbon receptor binding (6); Tat protein binding (5); NF-kappaB binding (19); NFAT protein binding (2); STAT family protein binding (5)
Aspect: molecular function
Evidence codes: IBA biological aspect of ancestor; IEA electronic annotation; IPI physical interaction; ISS sequence or structural similarity

Genes annotated directly (6):
- ANKRD1 (ankyrin repeat domain 1): enables, IBA; IEA
- ANKRD2 (ankyrin repeat domain 2): enables, IBA
- CRX (cone-rod homeobox): enables, IPI with UniProtKB:A0A3Q1MB73 (part of retina) PMID:18854042
- CTNNB1 (catenin beta 1): enables, ISS
- ZFPM1 (zinc finger protein, FOG family member 1): enables, IEA; IBA
- ZFPM2 (zinc finger protein, FOG family member 2): enables, IEA; IBA

Genes annotated directly: enables, IEA (97):
AR, ATF2, BBS1, BBS2, BHLHE40, BHLHE41, CD34, CEBPA, CHD4, CITED2, CREBBP, CRKL, CSNK2B, DACT1, DAXX, DHX9, DNMT3A, E4F1, EGR2, ELK1, EP300, ETS1, FOS, FOXC1, GATA1,
GATA2, GATA4, GATA6, GBX2, GFI1B, GSK3B, GTF2A1, GTF2A2, HAND1, HAND2, HCLS1, HDAC1, HDAC2, HDAC5, HDAC9, HES1, HES6, HEY1, HIF1A, HIF1AN, HIPK2, HNF4A, HSPB1, ID2, JUN,
KAT8, KDM1A, KLF4, LDB1, LHX3, MAD2L2, MED1, MEF2A, MEF2D, MIXL1, MKKS, MLX, MLXIPL, MTDH, MYOCD, NCOA2, NCOR1, NEUROD1, NFE2L2, NHLH2, NR0B1, POU1F1, POU4F1, PPARGC1A, RB1,
RESTB, SDR16C5, SETD1A, SIN3A, SMAD2, SMAD3, SOX17, SRF, STAT3, STING1, TAL1, TBK1, TBX20, TCF23, TP53BP1, TRIB1, TRIB2, UBXN7, UHRF2, WWP2, XPC, ZBTB8A

Further genes annotated to more specific terms (97):
- RNF6 (ring finger protein 6)
- CCDC62 (coiled-coil domain containing 62)
- CDK5RAP3 (CDK5 regulatory subunit associated protein 3)
- FOXH1 (forkhead box H1)
- SIRT1 (sirtuin 1)
- RELA (RELA proto-oncogene, NF-kB subunit)
- YWHAH (tyrosine 3-monooxygenase/tryptophan 5-monooxygenase activation protein eta)
- CTDP1 (CTD phosphatase subunit 1)
- PAGR1 (PAXIP1 associated glutamate rich protein 1)
- ARID1A (AT-rich interaction domain 1A)
- COMMD7 (COMM domain containing 7)
- NR1I2 (nuclear receptor subfamily 1 group I member 2)
- NR4A2 (nuclear receptor subfamily 4 group A member 2)
- PKN1 (protein kinase N1)
- FOXP3 (forkhead box P3)
- RXRA (retinoid X receptor alpha)
- TACC2 (transforming acidic coiled-coil containing protein 2)
- GTF2H1 (general transcription factor IIH subunit 1)
- TRIM68 (tripartite motif containing 68)
- PDCD11 (programmed cell death 11)
- PRKCB (protein kinase C beta)
- LRIF1 (ligand dependent nuclear receptor interacting factor 1)
- TADA3 (transcriptional adaptor 3)
- CDKN2A (cyclin dependent kinase inhibitor 2A)
- NCOA7 (nuclear receptor coactivator 7)
- LATS1 (large tumor suppressor kinase 1)
- DCAF1 (DDB1 and CUL4 associated factor 1)
- NR4A1 (nuclear receptor subfamily 4 group A member 1)
- SLC30A9 (solute carrier family 30 member 9)
- FAF1 (Fas associated factor 1)
- BUD31 (BUD31 homolog)
- PARP9 (poly(ADP-ribose) polymerase family member 9)
- ARNT2 (aryl hydrocarbon receptor nuclear translocator 2)
- SMARCB1 (SWI/SNF related, matrix associated, actin dependent regulator of chromatin, subfamily b, member 1)
- TMF1 (TATA element modulatory factor 1)
- LEF1 (lymphoid enhancer binding factor 1)
- CRY2 (cryptochrome circadian regulator 2)
- SRARP (steroid receptor associated and regulated protein)
- BCAS3 (BCAS3 microtubule associated cell migration factor)
- ZNF366 (zinc finger protein 366)
- TAF7 (TATA-box binding protein associated factor 7)
- RARG (retinoic acid receptor gamma)
- MMS19 (MMS19 homolog, cytosolic iron-sulfur assembly component)
- CNOT1 (CCR4-NOT transcription complex subunit 1)
- RNF14 (ring finger protein 14)
- SNW1 (SNW domain containing 1)
- COMMD6 (COMM domain containing 6)
- TGFB1I1 (transforming growth factor beta 1 induced transcript 1)
- ESR1 (estrogen receptor 1)
- NKX3-1 (NK3 homeobox 1)
- PROX1 (prospero homeobox 1)
- MED24 (mediator complex subunit 24)
- STAT5B (signal transducer and activator of transcription 5B)
- NR0B2 (nuclear receptor subfamily 0 group B member 2)
- PARK7 (Parkinsonism associated deglycase)
- MED16 (mediator complex subunit 16)
- PPID (peptidylprolyl isomerase D)
- NSD1 (nuclear receptor binding SET domain protein 1)
- MED4 (mediator complex subunit 4)
- TAF4B (TATA-box binding protein associated factor 4b)
- HDAC3 (histone deacetylase 3)
- MED17 (mediator complex subunit 17)
- AIP (aryl hydrocarbon receptor interacting protein)
- MED12 (mediator complex subunit 12)
- TP53BP2 (tumor protein p53 binding protein 2)
- DTX3L (deltex E3 ubiquitin ligase 3L)
- THRAP3 (thyroid hormone receptor associated protein 3)
- TRIP4 (thyroid hormone receptor interactor 4)
- JUP (junction plakoglobin)
- PTPRT (protein tyrosine phosphatase receptor type T)
- SMARCD3 (SWI/SNF related, matrix associated, actin dependent regulator of chromatin, subfamily d, member 3)
- NCOA1 (nuclear receptor coactivator 1)
- RNF25 (ring finger protein 25)
- DLL1 (delta like canonical Notch ligand 1)
- DCAF13 (DDB1 and CUL4 associated factor 13)
- DDX54 (DEAD-box helicase 54)
- TAF4 (TATA-box binding protein associated factor 4)
- ACTB (actin beta)
- DNAAF4 (dynein axonemal assembly factor 4)
- TRIM24 (tripartite motif containing 24)
- NR4A3 (nuclear receptor subfamily 4 group A member 3)
- SMARCA4 (SWI/SNF related, matrix associated, actin dependent regulator of chromatin, subfamily a, member 4)
- WBP2 (WW domain binding protein 2)
- TACC1 (transforming acidic coiled-coil containing protein 1)
- DDX5 (DEAD-box helicase 5)
- NR1H4 (nuclear receptor subfamily 1 group H member 4)
- NR1H3 (nuclear receptor subfamily 1 group H member 3)
- PSMA6 (proteasome 20S subunit alpha 6)
- TCF21 (transcription factor 21)
- NRIP1 (nuclear receptor interacting protein 1)
- NCOA3 (nuclear receptor coactivator 3)
- NOTCH2 (notch receptor 2)
- TAF6 (TATA-box binding protein associated factor 6)
- CRY1 (cryptochrome circadian regulator 1)
- KDM4C (lysine demethylase 4C)
- STRN (striatin)
- BMAL1 (basic helix-loop-helix ARNT like 1)
